microRNA set: SPATS2
Species: Homo sapiens
Database: miEAA, NPInter precursor

microRNAs (3):
- hsa-mir-181d
- hsa-mir-181c
- hsa-mir-191
